# RES complex

Organism: Homo sapiens
Source: Gene Ontology annotations
Aspect: cellular component
Evidence codes: ISS sequence or structural similarity; NAS non-traceable author statement

A protein complex that is required for efficient splicing, and prevents leakage of unspliced pre-mRNAs from the nucleus (named for pre-mRNA REtention and Splicing). In Saccharomyces, the complex consists of Ist3p, Bud13p, and Pml1p.

Genes annotated directly (3):
- BUD13 (BUD13 spliceosome associated protein): part of, NAS PMID:39068178; ISS PMID:15565172
- RBMX2 (RNA binding motif protein X-linked 2): part of, NAS PMID:39068178
- SNIP1 (Smad nuclear interacting protein 1): part of, NAS PMID:39068178

Identifier: GO:0070274
Synonyms: pre-mRNA retention and splicing complex
Parent terms: is a nuclear protein-containing complex
